Organism: Sus scrofa
Source: Gene Ontology annotations
Aspect: biological process
Evidence codes: IEA electronic annotation; ISS sequence or structural similarity

Genes annotated directly (2):
- MYH9 (myosin heavy chain 9): involved in, IEA
- SPAST (spastin): involved in, IEA; ISS

Further genes annotated to more specific terms (33):
ALKBH4, ARF1, AURKB, CEP55, CHMP1A, CHMP2A, CHMP2B, CHMP4A, CHMP5, CHMP6, CNTROB, IQGAP1, IQGAP2, IQGAP3, KIF20A, KLHDC8B, LUZP1, MITD1, MTMR3, MTMR4, PLK1, RACGAP1, RHOA, RTKN, SNX18,
SNX33, SNX9, SPART, SPIRE1, SPIRE2, VPS4A, VPS4B, ZFYVE19

GO term: cytokinetic process
A cellular process that is involved in cytokinesis (the division of the cytoplasm of a cell and its separation into two daughter cells).
Identifier: GO:0032506
Parent terms: is a cell cycle process; part of cytokinesis
Child terms with annotated genes: assembly of actomyosin apparatus involved in cytokinesis (5); cleavage furrow formation (8); cleavage furrow ingression (2); contractile ring contraction (1); mitotic cytokinetic process (24)
